Organism: Homo sapiens
Source: ChEA3 tissue library, upper GI
Content: genes co-expressed with the factor in samples of this tissue

Co-expressed genes (300):
LUZP4P1, AC098824.6, RP11-420A21.1, RPS2P44, RP11-382N13.1, CCL4, RP11-1396O13.2, OR7E128P, FCER1G, H3P44, HNRNPA1P10, HIGD1AP17, KCNJ8, RNF103-CHMP3, S1PR5, ALKBH1, HLA-DPB1, PRSS55, FYB1, PARVG, IGFLR1, TYROBP, LMBRD2, SPNS3, RP11-190C22.1,
RNASE6, HLA-DMB, ATP13A3, CSF1R, HLA-DRB3, RP11-389O22.5, AIF1, CD4, PNPT1P1, SLC17A8, AMIGO3, EFR3A, SIGLEC12, CD14, HLA-DQB1, CASP1, HLA-DMA, PTPRC, TPT1, CHCHD7, CLEC10A, HSP90AB2P, HCST, DOK2, RGS18,
SUB1P1, OR7E106P, RP11-129H15.4, KAT6A, RP11-122G18.9, NPM1P51, RP5-836E8.1, SETP11, ARHGEF6, SRGN, TSHR, CD300A, RP11-2G17.1, MS4A7, HLA-DRB1, FCGR1A, NCF1C, CD86, AL121578.7, LTC4S, CEACAM4, CCL3L3, RP11-478C6.2, LY86, TNXA,
EVI2A, ADAP2, CLDND1, CCL3, EEF1DP7, THEMIS2, HSPD1P10, LILRB3, MMADHC, ZNF257, HLA-DPA1, NLRC4, CCL3L1, MYO1F, CXCL16, JAML, RP11-157G21.2, GLT8D1, ZNF256, FOLR2, MAFB, LRRC32, SEMA5B, RPL27AP8, FAM78A,
SYNRG, ARHGDIB, C3AR1, C17orf75, OTULINL, C1QA, C1QC, RP11-395C3.1, TRH, MS4A6A, CASTOR1, CST3, CCDC102B, HLA-DRB4, A1BG, GADD45B, WAS, CSF3R, HPGDS, C1QB, LST1, LAPTM5, SESN1, IL18RAP, PNMA5,
HLA-DRA, TULP1, RP11-693N9.2, CYBB, BHLHE41, CH17-8C20.5, ADAD1, STX2, LAIR1, ZSCAN22, TRPV6, BMS1P16, CD300LF, RP11-613M10.9, FTL, MAF, KLRA1P, CYTIP, MS4A4A, KLKP1, FGR, GMFG, CCR2, CD74, TNFRSF1B,
CREM, OTOA, NPM1P6, TLR8, PKIB, AC005251.3, PPP3CC, C19orf84, RP11-232L2.1, CYB561D2, CXCR4, CTD-3088G3.8, PRKCB, PDCL3, FPR1, CCL26, RP3-522P13.2, PREX1, VSIR, CD53, CD200R1, RPSAP41, ITGB2, MNDA, MPEG1,
RP11-43D4.2, TFEC, PRMT9, PSMG2, ABHD18, KCNH5, HBEGF, HNRNPA1P42, GPR183, PMAIP1, RPL21P28, ATP2B1, NDE1, NCF2, RP1-232L22__B.1, SLC35B2, SAMSN1, MIS18A, AC006335.11, CALHM6, SOWAHD, POLR2J, TLR2, HYPK, TNFSF4,
KY, LGMN, STAB1, RNF144B, RP11-215A21.2, MPV17L2, RP11-477G18.1, RP11-490G8.1, LYVE1, KLF2, TDP1, H3C4, CD93, SLC2A3, CD300LB, PILRA, CSF2RA, CHMP1B, TNFRSF4, WIPF1, CTD-2207O23.10, ABI3, BIN2, METTL13, LILRB2,
HHEX, ITGAM, VMO1, ADAM5, SPSB4, CSF2RB, CTD-2192J16.22, KCTD13, LILRA1, CENPK, CD36, H2BC3, RGS1, RP11-809N15.3, SERPINB9, CPVL, MRPL35P2, ZFYVE16, GIMAP4, CTC-554D6.1, AC009967.3, RUNX2, HSPA2, HNRNPA1P16, SKIC8,
WDR91, INPP4A, RASL10B, KCNMB1, BTNL8, AOAH, APOC4, LCP2, FLT1, ABTB1, PIK3CG, SMAP2, CNOT8, ANKRD16, METTL14, SLCO2B1, RPL5P30, BID, MYOCD, USP30, EEF1B2P6, PPP1R3D, TBC1D15, SIGLEC7, LY96,
FCRL3, XRCC1, TNFRSF13B, TCF15, DSTNP2, ARRB2, MBP, CARD16, BATF3, IRF8, ARHGAP9, AMPD3, MICAL1, GLIPR1, FCMR, CEP170P1, F13A1, CDH12P2, MEF2C, FAM117A, BANF2, NCKAP1L, IQGAP3, ZNF816, RCSD1

Transcription factor: FLI1 (Fli-1 proto-oncogene, ETS transcription factor)
